# Intestinal Ischemia

Organism: Rattus norvegicus
Source: Rat Genome Database disease ontology annotations
Evidence codes: IEP expression pattern

A hypoperfusion of the blood through the intestine caused by a pathologic constriction or obstruction of its blood vessels, or an absence of blood circulation.

Genes annotated directly (4):
- Adm (adrenomedullin): IEP PMID:17263982
- Cfh (complement factor H): IEP PMID:17263982
- Gch1 (GTP cyclohydrolase 1): IEP PMID:32562786
- Npy (neuropeptide Y): IEP PMID:23622727

Further genes annotated to more specific terms (43):
Ace, Agt, Ahr, Atp5f1d, Casp3, Casp9, Ccl2, Cd14, Cldn1, Cldn3, Cldn5, Crp, Csf3, Cyp1a2, F7, Faslg, Gpt, Hmgb1, Hmox1, Hp, Icam1, Il6, Jak2, Lbp, Mbl2,
Mir155, Mir21, Nfkbia, Nos3, Nqo1, Nr1h4, Parg, Ppp1r15a, Proc, Rela, Serpinc1, Serpine1, Socs1, Tnf, Traf6, Trem1, Vwf, Xdh

Identifier: DOID:9004663
Synonyms: intestine ischemia
Parent terms: is a ischemia; is a intestinal disease
Child terms with annotated genes: Intestinal Reperfusion Injury (43)
